Disease: facioscapulohumeral muscular dystrophy 3
Species: Homo sapiens
Database: Rat Genome Database disease ontology annotations
Description: A facioscapulohumeral muscular dystrophy characterized by adult onset of proximal muscle weakness affecting the face, neck, scapular muscles, and upper and lower limbs that has material basis in the combination of a homozygous mutation in the LRIF1 gene on chromosome 1p13 and presence of a haplotype on chromosome 4 that is permissive for DUX4 expression.
Identifier: DOID:0060917
Synonyms: facioscapulohumeral muscular dystrophy 3, digenic; facioscapulohumeral muscular dystrophy type 3; FSHD3
Parent terms: is a digenic disease; is a facioscapulohumeral muscular dystrophy
Evidence codes: IAGP association of genotype and phenotype

Genes annotated directly (1):
- LRIF1 (ligand dependent nuclear receptor interacting factor 1): IAGP from ClinVar; IAGP from OMIM
